Set: aicda
Organism: Homo sapiens
Source: Harmonizome dataset GeneRIF Biological Term Annotations
Set type: biological term
Association: gene-biological term associations from literature-supported statements describing functions of genes
Measurement: association by literature curation
activation-induced cytidine deaminase. This gene encodes a RNA-editing deaminase that is a member of the cytidine deaminase family. The protein is involved in somatic hypermutation, gene conversion, and class-switch recombination of immunoglobulin genes. Defects in this gene are the cause of autosomal recessive hyper-IgM immunodeficiency syndrome type 2 (HIGM2). [provided by RefSeq, Feb 2009] (NCBI Entrez Gene Database, 57379)

Genes (4):
- AICDA (activation induced cytidine deaminase)
- CASP14 (caspase 14)
- HOXC4 (homeobox C4)
- TP53 (tumor protein p53)
